GO term: cellular response to nutrient levels
Species: Homo sapiens
Database: Gene Ontology annotations
Description: Any process that results in a change in state or activity of a cell (in terms of movement, secretion, enzyme production, gene expression, etc.) as a result of a stimulus reflecting the presence, absence, or concentration of nutrients.
Identifier: GO:0031669
Parent terms: is a response to nutrient levels; is a cellular response to stimulus
Child terms with annotated genes: cellular response to starvation (174); cellular response to nutrient (39); cellular response to nitrogen levels (12); cellular response to oxygen-glucose deprivation (4)
Aspect: biological process
Evidence codes: IBA biological aspect of ancestor; IDA direct assay; IEA electronic annotation; IMP mutant phenotype; ISS sequence or structural similarity; NAS non-traceable author statement

Genes annotated directly (38):
- CD68 (CD68 molecule): involved in, ISS (occurs in corpus callosum)
- CREBBP (CREB binding lysine acetyltransferase): involved in, IDA PMID:35675826; IEA
- EIF4G1 (eukaryotic translation initiation factor 4 gamma 1): involved in, IMP PMID:18426977
- EP300 (EP300 lysine acetyltransferase): involved in, IDA PMID:32561715; IEA
- FAM107A (family with sequence similarity 107 member A): involved in, ISS; IEA
- GAS6 (growth arrest specific 6): involved in, IEA
- KCNB1 (potassium voltage-gated channel subfamily B member 1): involved in, ISS; IEA
- LAMTOR1 (late endosomal/lysosomal adaptor, MAPK and MTOR activator 1): involved in, IDA PMID:22980980; IDA PMID:28935770; IDA PMID:31001086
- LAMTOR2 (late endosomal/lysosomal adaptor, MAPK and MTOR activator 2): involved in, IDA PMID:22980980
- LAMTOR3 (late endosomal/lysosomal adaptor, MAPK and MTOR activator 3): involved in, IDA PMID:22980980
- LAMTOR4 (late endosomal/lysosomal adaptor, MAPK and MTOR activator 4): involved in, IDA PMID:22980980
- LAMTOR5 (late endosomal/lysosomal adaptor, MAPK and MTOR activator 5): involved in, IDA PMID:22980980
- LCN2 (lipocalin 2): involved in, IEA
- MAPKAP1 (MAPK associated protein 1): involved in, NAS PMID:22500797
- MIOS (meiosis regulator for oocyte development): involved in, IDA PMID:35831510; IDA PMID:36528027
- MLST8 (MTOR associated protein MLST8): involved in, NAS PMID:19299511; NAS PMID:22500797
- MTOR (mechanistic target of rapamycin kinase): involved in, NAS PMID:19299511; NAS PMID:22500797; IDA PMID:29750193; IDA PMID:32561715; 2 more
- OTUD3 (OTU deubiquitinase 3): involved in, IDA PMID:35675826
- PPARD (peroxisome proliferator activated receptor delta): involved in, IDA PMID:35675826
- PRKAA1 (protein kinase AMP-activated catalytic subunit alpha 1): involved in, IDA PMID:25412657; IDA PMID:30478170; ISS; IEA
- PRKAA2 (protein kinase AMP-activated catalytic subunit alpha 2): involved in, IDA PMID:25412657; NAS PMID:29657085; NAS PMID:9693118; ISS; 1 more
- PRKAB1 (protein kinase AMP-activated non-catalytic subunit beta 1): involved in, IDA PMID:30478170; NAS PMID:9693118
- PRKAB2 (protein kinase AMP-activated non-catalytic subunit beta 2): involved in, IDA PMID:25412657; NAS PMID:29657085
- PRKAG1 (protein kinase AMP-activated non-catalytic subunit gamma 1): involved in, IDA PMID:25412657; NAS PMID:29657085; IDA PMID:30478170; NAS PMID:9693118
- PRKAG3 (protein kinase AMP-activated non-catalytic subunit gamma 3): involved in, IDA PMID:25412657
- PRR5 (proline rich 5): involved in, NAS PMID:22500797
- RHEB (Ras homolog, mTORC1 binding): involved in, IDA PMID:29236692
- RICTOR (RPTOR independent companion of MTOR complex 2): involved in, NAS PMID:22500797
- RPTOR (regulatory associated protein of MTOR complex 1): involved in, IMP PMID:12150925; IDA PMID:12150926; IDA PMID:12747827; NAS PMID:19299511; 1 more
- RRAGA (Ras related GTP binding A): involved in, IDA PMID:31601708; IDA PMID:31601764
- RRAGC (Ras related GTP binding C): involved in, IDA PMID:31601708
- SEC13 (SEC13 homolog, nuclear pore and COPII component): involved in, IDA PMID:35831510; IDA PMID:36528027
- SEH1L (SEH1 like nucleoporin): involved in, IDA PMID:35831510; IDA PMID:36528027
- UCN2 (urocortin 2): involved in, IBA
- UCN3 (urocortin 3): involved in, IBA; IEA
- ULK1 (unc-51 like autophagy activating kinase 1): involved in, ISS
- WDR24 (WD repeat domain 24): involved in, IDA PMID:35831510; IDA PMID:36528027
- WDR59 (WD repeat domain 59): involved in, IDA PMID:35831510; IDA PMID:36528027

Complexes and other annotated entities (7):
- AMPK complex, alpha2-beta2-gamma1 variant: involved in, NAS PMID:29657085
- AMPK complex, alpha1-beta2-gamma1 variant: involved in, IDA PMID:25412657
- AMPK complex, alpha1-beta1-gamma1 variant: involved in, IDA PMID:30478170
- mTORC1 complex: involved in, NAS PMID:19299511
- mTORC2 complex: involved in, NAS PMID:22500797
- AMPK complex, alpha2-beta1-gamma1 variant: involved in, NAS PMID:9693118
- AMPK complex, alpha2-beta2-gamma3 variant: involved in, IDA PMID:25412657

Further genes annotated to more specific terms (196):
AKR1C3, ALB, AMBRA1, ASNS, ATF2, ATF3, ATF4, ATG14, ATG5, ATG7, ATXN3, AXIN1, BECN1, BECN2, BGLAP, BHLHA15, BMPR2, CARTPT, CASR, CASTOR1, CAV1, CDKN1A, CDKN2B, CDON, CHKA,
CLEC16A, COL1A1, CPEB4, CSNK1A1, CYP24A1, CYP27B1, DEPDC5, DRAM1, EHMT2, EIF2AK2, EIF2AK3, EIF2AK4, EIF2S1, ELAPOR1, FADS1, FAS, FES, FGF23, FLCN, FNIP1, FOLR1, FOLR2, FOLR3, FOS, FOXO1,
FOXO3, GABARAP, GABARAPL1, GABARAPL2, GABARAPL3, GAS2L1, GBA1, GCGR, GCN1, GDAP1, GPR155, HAL, HNRNPA1, HRK, HSPA5, HSPA8, IFI16, IMPACT, INHBA, INHBB, ITFG2, JMY, KAT5, KICS2, KLF10,
KPTN, KRT20, LAMP2, LARS1, LEP, LPL, LRRK2, MAP1LC3A, MAP1LC3B, MAP1LC3B2, MAP1LC3C, MAP3K5, MAPK1, MAPK3, MAPK8, MAT2A, MCU, MDM2, MFSD2A, MICU1, MIR125B1, MTMR3, MYBBP1A, NCOA1, NCOA3,
NFE2L2, NPRL2, NPRL3, NUAK2, NUPR2, PAK1, PAK2, PAK3, PAK4, PAK5, PAK6, PCSK9, PDK2, PDK4, PENK, PHEX, PICK1, PIK3C3, PIK3R4, PIM1, PLD1, PLIN2, PLIN3, PMAIP1, POSTN,
PPARA, PPM1D, PRKAG2, PRKCH, PRKD1, PRMT1, PSENEN, RIPOR1, RNF152, RNF167, RPS6KB1, RRAGB, RRAGD, RRP8, SAMTOR, SAR1A, SAR1B, SEC22B, SESN1, SESN2, SESN3, SFRP1, SH3GLB1, SIRT1, SLC34A1,
SLC38A2, SLC7A5, SMDT1, SNAP29, SNAP47, SP1, SP7, SRD5A1, SREBF1, SREBF2, SRF, STK11, STK24, STK26, STX17, STX4, SUV39H1, SZT2, TBC1D7, TBL2, TFEB, TNFRSF11A, TP53, TRIM32, TSC1,
TSC2, TTC5, TULP3, UCP2, UPP1, USF1, VAMP7, VAMP8, VDR, VPS41, WDR45, WDR45B, WIPI1, WIPI2, WRN, XBP1, YME1L1, YWHAG, YWHAZ, ZC3H12A, ZFYVE1
